Organism: Homo sapiens
Source: miEAA, NPInter mature

microRNAs (1):
- hsa-miR-106a-3p

microRNA set: RP11-18I14.7
